# SKLMS1

Organism: Homo sapiens
Source: Harmonizome dataset CCLE Cell Line Gene CNV Profiles
Set type: cell line
Association: gene-cell line associations by copy number variation of gene across cell lines
Measurement: copy number variation by microarray

High copy number (136):
STH, ADAM28, MAPT, SRSF7, GALM, FAM238C, MAPT-IT1, MAPT-AS1, SPAG9, CHAD, ACSF2, RSAD1, MYCBPAP, SPATA20, CACNA1G-AS1, EPN3, LRRC59, MRPL27, EME1, LOC284080, ANKRD40, ABCC3, LUC7L3, WFIKKN2, HOXB4,
HOXB5, MIR10A, XYLT2, TOB1, TOB1-AS1, ITGA3, DLX3, DLX4, HOXB1, HOXB3, HOXB2, HOXB9, MIR196A1, HOXB8, HOXB7, HOXB6, HOXB-AS3, MIR3185, PRAC2, HOXB13, PRAC1, TTLL6, GIP, CALCOCO2, UBE2Z,
SNF8, ATP5MC1, IGF2BP1, TMEM92, GNGT2, ABI3, PHOSPHO1, FLJ40194, B4GALNT2, SGCA, H1-9P, COL1A1, PPP1R9B, SAMD14, PDK2, MIR384, NGFR, ZNF652, CACNA1G, PHB1, NXPH3, PCAT4, SPOP, SKAP1, TAC4,
KAT7, FLJ45513, SLC35B1, PLK4, HSPA4L, SLC25A31, FAM117A, C4orf33, INTU, ANTXR2, KIR2DS4, LARP1B, RBFOX3, NOAZFP, PGRMC2, TBC1D9, PCDH18, SLC7A11, USP38, ABHD18, MFSD8, LINC00616, RNF150, UCP1, KIR3DL2,
LINC00499, RGPD4-DT, ELMOD2, NOCT, GUSBP5, IL15, SLC7A11-AS1, SCOC, CLGN, SCOC-AS1, SMARCA5, PLCH2, PANK4, HES5, PRXL2B, TNFRSF14, LOC115110, MMEL1, LOC100129534, MORN1, JADE1, MGARP, NDUFC1, GYPE, MGST2,
ELF2, FREM3, TTC34, FAAP20, RER1, PEX10, SKI, GABRD, CALML6, TMEM52, CFAP74

Low copy number (1252):
MIR2114, MDH1B, HEXD, CYBC1, CHI3L2, ZPBP, SPATA8, ASCL5, ZBED6, FMOD, SNRPE, UBE2T, CYB5R1, KDM5B, PTPRVP, OPTC, ADORA1, ZC3H11A, BTG2, BTG2-DT, PCAT6, MGAT4EP, ADIPOR1, RABIF, TMEM183A,
PTPN7, LGR6, CHIT1, CHI3L1, PRELP, SNORA77, LAX1, LINC00260, GPR37L1, KLHL12, ARL8A, MIR5191, IGFN1, TMEM9, RPS10P7, PKP1, PHLDA3, LAD1, MIR214, DNM3OS, MIR3120, VAMP4, MIR199A2, MYOC, METTL13,
PIGC, ZNF281, DDX59, INAVA, GPR25, TOP1P1, FMO2, FMO6P, MIR1295A, MIR1295B, FMO3, GORAB, PRRX1, TNNI1, FMO4, LINC00628, KIF21B, CACNA1S, PIK3C2B, SOX13, LINC00303, KISS1, GOLT1A, ETNK2, REN,
LOC148709, MYOG, PPP1R12B, ATP2B4, ETV3, CYCSP52, ETV3L, INSRR, SH2D2A, FCRL4, CRABP2, MRPL24, METTL25B, ISG20L2, HDGF, PRCC, SHISA4, NES, BCAN, TIMM17A, RNPEP, ELF3, TNNT2, LOC284581, SLC45A3,
TMEM81, RAB29, SLC41A1, RBBP5, NUCKS1, ELK4, LEMD1-AS1, SLC60A1, CDK18, LOC284578, TMCC2, NUAK2, CD1C, MIR1231, MIR135B, CD1A, LOC646268, IPO9, TNFSF4, TNFSF18, PRDX6, FASLG, SUCO, FCRL5, C1orf105,
SNORD47, SNORD44, SNORD81, SNORD80, ZBTB37, GAS5, SNORD77, SNORD74, SNORD75, SNORD78, SNORD79, SNORD76, GAS5-AS1, LOC730159, ANKRD45, METTL18, SELE, FIRRM, KLHL20, SCYL3, CCNQP1, MIR557, KIF14, CAMSAP2, PRRC2C,
DSTYK, FMO1, NBPF10, MDM4, MIR554, CGN, TIPE2, SEC22B, TNFAIP8L2-SCNM1, SEMA6C, VPS72, SCNM1, LYSMD1, TMOD4, ANXA9, PSMD4, RFX5, ZNF687, PI4KB, CDC42SE1, BNIPL, C1orf56, MLLT11, MINDY1, PIP5K1A,
GABPB2, SELENBP1, MAEL, POGK, ILDR2, TADA1, MIR765, LRRC71, ARHGEF11, FCRL1, FCRL2, FCRL3, CD5L, MIR9-1HG, MIR9-1, TTC24, NAXE, GPATCH4, RHBG, H3C13, HAPLN2, TSACC, BGLAP, PAQR6, CCT3,
VHLL, SMG5, GLMP, TMEM79, RC3H1, FMO9P, OR10K2, CD1B, SLC26A9, PM20D1, CNTN2, KLHDC8A, LEMD1, CENPL, OTUD7B, MTMR11, SF3B4, SV2A, BOLA1, H2BC21, H2AC21, H2AC20, CREG1, PRPF3, MCL1,
CTSS, ECM1, ADAMTSL4, FALEC, MIR4257, ENSA, CTSK, GOLPH3L, TARS2, PLEKHO1, SELL, CERS2, MPC2, TIPRL, ANKRD36BP1, SFT2D2, LOC100505918, LINC00862, ADCY10, XCL2, XCL1, LTAP1, CFHR2, CFAP141, MIR190B,
RPS27, SLC39A1, RAB13, JTB, CRTC2, CREB3L4, FCGR1A, RUMY4, PPIAL4G, ANKRD20A12P, LINC01142, NTMT2, MIR3119-1, MIR3119-2, H2BC20P, GPHRB, GJA8, PDIA3P1, PRKAB2, CHD1L, HYDIN2, ZBTB41, ASPM, MEF2D, RIIAD1,
OAZ3, CELF3, LINGO4, C2CD4D, THEM5, THEM4, LOC100132111, S100A11, RPTN, S100A10, TCHHL1, PEX11B, RBM8A, GNRHR2, HJV, ITGA10, TXNIP, POLR3GL, ANKRD34A, LIX1L, GPA33, MIR3121, FLJ23867, STX6, LINC01699,
IER5, SDHC, CFAP126, MPZ, LOC100505795, POGZ, MYBPH, HAX1, IL6R, PEAR1, DENND4B, NTRK1, SLC27A3, GATAD2B, CHTOP, S100A13, S100A14, S100A16, S100A1, ILF2, S100A5, S100A4, S100A6, S100A3, S100A2,
NPR1, PMF1, PMF1-BGLAP, LMOD1, IQGAP3, SERPINC1, RUMY1, STYXL2, FLG, SETDB1, NUDT17, MRPS14, LOC440700, PIAS3, POLR3C, MIR3658, FAM78B, MIR921, AVPR1B, OR10T2, CD1E, OR10R2, OR10K1, OR6K6, OR6N2,
OR6N1, OR6K2, OR10Z1, OR10X1, OR6P1, CD1D, MIR4735, TOR3A, NAV1, OR6K3, SLC19A2, CCDC181, BLZF1, DARS2, SLC9C2, RCSD1, HORMAD1, CIART, C1orf54, ANP32E, CA14, APH1A, RPRD2, KIAA0040, MIR181B1,
MIR181A1, TBX19, LHX9, C1orf53, MIR5087, NR5A2, DPT, GPR52, TPM3, LHX4-AS1, IGSF21, ACP6, SPRR2G, SPRR2F, SPRR2C, LELP1, PRR9, FMO5, LORICRIN, PGLYRP3, PGLYRP4, S100A7, S100A7P3, S100A7A, S100A8,
S100A12, F13B, RGS7, NINJ2, SPRR3, SPRR4, SPRR1A, SPRR1B, SPRR2E, SPRR2D, SPRR2A, SPRR2B, LCE6A, SMCP, IVL, LCE1B, LCE1A, AIM2, MRPL9, TUFT1, TCHH, AQP10, ATP8B2, IFI16, CD160,
GPHRA, HSD17B7, RGS4, RGS5, MIR556, C1orf226, SPATA46, UHMK1, MIR4654, EDEM3, RNF2, TSEN15, TRMT1L, CEP350, TOR1AIP2, ACBD6, NIT1, KLHDC9, B4GALT3, PFDN2, UFC1, ARHGAP30, USF1, NECTIN4, DEDD,
USP21, PPOX, TSTD1, SHCBP1L, FCER1G, TOMM40L, MIR5187, APOA2, ADAMTS4, NDUFS2, NR1I3, PCP4L1, RGS8, NOTCH2NLA, LCE1C, ITLN1, ITLN2, LOC645166, FCRLA, FCRLB, DUSP12, LRRN2, TNN, RASAL2-AS1, LMX1A,
PPFIA4, PRUNE1, FCGR1CP, C1orf21, LINC01133, OR10J3, DUSP23, CFAP45, RPL31P11, OR10J1, CRP, VSIG8, UBAP2L, G6PC1, AARSD1, RND2, PTGES3L-AARSD1, VAT1, RPL27, IFI35, PTGES3L, CADM3-AS1, ACKR1, CADM3, KCNJ10,
PIGM, ATP1A2, DCAF8, SUMO1P3, PEA15, NHLH1, CASQ1, SLAMF7, LY9, NCSTN, FLG2, SEC16B, CRNN, HRNR, CD247, RNF115, ANKRD35, TMCO1, RGS18, IL24, FCAMR, FCMR, PIGR, LCE5A, CRCT1,
MNDA, FAM20B, F5, VPS45, POU2F1, GPR161, PTPRC, ATP6V1G3, CACYBP, LINC00626, ATP1B1, LCE2D, LCE3A, NUP210L, PEX19, LOC100506023, NPHS2, LOC728989, SCARNA3, MRPS21, TDRKH, PDZK1, NUF2, CCDC190, KPRP,
LCE2A, LCE1F, LCE4A, OR10J5, APCS, SH2D1B, SMG7, SMG7-AS1, NCF2, APOBEC4, ARPC5, COLGALT2, DHX9, QSOX1, OLFML2B, F11R, MR1, ZNF648, RNASEL, LOC284648, ODR4, TPR, PRG4, OCLM, SRGAP2,
CNTD1, VPS25, WNK4, LINC00671, COA3, AOC2, BECN1, RAMP2-AS1, AOC3, AOC4P, RAMP2, PSME3, PSMB4, SLC25A44, SEMA4A, TAGLN2, FCRL6, IGSF9, SNX27, RUNDC1, IGSF8, KCNJ9, SLAMF6, CD84, SNAPIN,
CFH, COPA, DYRK3, RASSF5, IL10, LOC730102, MIR488, IKBKE, PFKFB2, YOD1, CD55, C4BPA, C4BPB, C1orf116, SLC19A1, SPTA1, PYHIN1, KCNT2, HSD17B1, NAGLU, CNTNAP1, PLEKHH3, CCR10, TUBG2, PSMC3IP,
COASY, MLX, TUBG1, EZH1, DNAH17, PTGS2, ANGPTL1, GJA5, CRB1, BCL9, RGS21, KLHL11, ZNF385C, ODAD4, KLHL10, NKIRAS2, DNAJC7, NT5C3B, CNP, FKBP10, KRT16, JUP, P3H4, KRT17, KRT42P,
KRT36, KRT15, KRT13, KRT19, KRT32, KRT35, KRT9, KRT14, HAP1, GAST, EIF1, CFHR5, LMO7, UAP1, RGL1, OR4F13P, TOR1AIP1, LINC00272, GLUL, RGSL1, RGS16, TEDDM1, PDC, LAMC1, TEX35,
MIR4424, C1orf220, ATF6, GHDC, FCER1A, CHRNB2, KRTCAP2, MIR92B, MUC1, THBS3, MTX1, PMVK, TRIM46, CKS1B, MIR4258, SCARNA4, PYGO2, PBXIP1, SHC1, SSR2, ZBTB7B, ADAM15, DCST1, EFNA4, EFNA3,
LOC100505666, DCST2, SNORA80E, RXFP4, RIT1, KHDC4, ARHGEF2, MIR555, RUSC1-AS1, RUSC1, CLK2, ENTREP3, SCAMP3, FDPS, SYT11, POU5F1P4, SNHG28, SLAMF8, SLAMF1, PKLR, HCN3, IL20, RHEX, IVNS1ABP, GS1-279B7.1,
PLAGL1, NOTUM, RGS13, MPZL1, NBPF14, FBXO28, DEGS1, MIR5010, RETREG3, LCE2B, RGS1, DCAF6, RALGPS2, PAPPA2, ACLY, DHX58, RAB5C, HSPB9, KAT2A, HCRT, KCNH4, LINC00974, RORC, LCE3D, EFNA1,
STAT5B, SHE, UBE2Q1, TDRD10, RXRG, GON4L, LENEP, RAB25, LAMTOR2, FLAD1, MEX3A, UBQLN4, ASH1L-AS1, GBA1, BRINP2, LAMC2, MSTO1, ASH1L, VANGL2, OR6Y1, HSPA6, MAPKAPK2, IL19, SLAMF9, FCGR2A,
MIR4742, WDR26, CNIH4, MIR320B2, LBR, ALDH9A1, YY1AP1, DNM3, CR2, ASPSCR1, STRA13, RGS2, SYT2, LCE3E, SRP9, SELP, CAVIN1, STAT3, NEK7, CAPN8, CCDC185, ATP6V0A1, STUM, ABCB10, RNF187,
DUSP5P1, ACTA1, NUP133, ACBD3, LIN9, MIXL1, LEFTY1, PYCR2, SDE2, LEFTY2, BROX, FAM177B, MIA3, AIDA, HHIPL2, TAF1A, PLA2G4A, LCE2C, KIFAP3, TSPYL6, NPL, TRAF3IP3, C1orf74, HSD11B1, G0S2,
IRF6, MIR205HG, MIR205, CD34, DENND1B, LINC01347, KIAA1614, DPM3, SLC50A1, ADAR, MIR664A, SNORA36B, MIR215, MIR194-1, IARS2, LMNA, PPP1R15B, GBA1LP, ASTN1, LINC02817, FAM163A, NVL, CSRP1, MGST3, LRRC45,
DCXR, GPS1, DUS1L, RAC3, TAF5L, SPHAR, RAB4A, URB2, CCSAP, MIR1278, STAT5A, LHX4, BPNT1, NFASC, JMJD4, ZNF847P, LOC100130093, SNAP47, ITPKB, WNT9A, MIR5008, PSEN2, GJC2, IBA57, GUK1,
PRSS38, C1orf35, MIR3620, MRPL55, WNT3A, ARF1, TRIM17, H3-3A, H2BC26, H2AC25, H3-4, MIR4666A, GOLGA8DP, HMCN1, LINC00624, BATF3, LINC00467, NEK2, MIR4260, MIR29C, MIR29B2, LOC148696, KPLCE, LRRC52, RCOR3,
UTP25, CACNA1E, SLC30A10, KCNN3, DUSP10, HLX, GLRX2, DDR2, PGBD5, CD7, UTS2R, TEX19, LYPLAL1, FASN, RFNG, SERTAD4-AS1, SERTAD4, PBX1, TP53BP2, CAPN2, RO60, NME7, COQ8A, CAPN9, C1orf198,
MROH9, TATDN3, FLVCR1-DT, FLVCR1, ANGEL2, VASH2, ABL2, GARIN4, ATF3, RD3, NENF, PACC1, SNORA16B, PPP2R5A, TRAF5, SLC30A1, MIR3122, DTL, BRINP3, S100A9, MIR4753, RBM34, H2BC18, LOC400794, TRIM11,
LINC01132, NOS1AP, PPIAL4E, RASAL2, LINC01341, EPRS1, COA6, SELENOT, EXOC8, SNRPD2P2, SPRTN, GNPAT, LOC149373, LINC00210, ARNT, CSNK1D, SLC16A3, SECTM1, HNRNPU, CAMK1G, NSL1, TGFB2-AS1, RRP15, MIR181A1HG, UCHL5,
RPS6KC1, VN1R5, MIR3916, KIRREL1, ZNF669, LINC02897, COP1, PARP1, TTC13, MIR1182, FAM89A, ARV1, LINC01354, ZBTB18, IRF2BP2, FOXK2, INTS7, PLXNA2, CNIH3, CD244, MIR1537, B3GALNT2, ZNF496, OR2C3, GCSAML-AS1,
OR2W5, OR2B11, AHCTF1, ADSS2, MIR4671, TDRD5, NMNAT2, GGPS1, TBCE, ARID4B, MIR4677, TRIM67, FSAF1, AGT, OGFOD3, COX20, LYPLAL1-AS1, LRRC14B, ZNF695, SYT14, ZNF670, ZNF124, RAB40B, NLRP3, NARF,
ACYP2, LPGAT1, OR2AK2, OR2W3, OR2L8, OR2T8, OR2M1P, CD46, NID1, ERO1B, LYST, ENAH, OR13G1, OR2G3, GCSAML, OR2G2, LINC00184, LINC00538, PROX1, OR6F1, GNG4, MTARC1, SCCPDH, TLR5, SPMIP3,
LINC00582, TSNAX, DESI2, INTS3, DISC2, COG2, KCTD3, DNAH14, OR2M5, BRCA1, TGFB2, LOC255654, HEATR1, LGALS8-AS1, PLEKHG4B, ZNF670-ZNF695, WDR45B, OR14A16, OR2L2, OR11L1, OR2L1P, OR2L5, EDARADD, DRC8, OR1C1,
MXI1, AURKAP1, RNU5F-1, C1orf115, MARK1, CD48, FN3K, FN3KRP, LINC00869, TFB2M, CNST, SRGAP2B, LGALS8, SUSD4, ZNF678, MAP10, EPHX1, EXO1, OR2G6, LOC339529, MAP1LC3C, CR1, OR2L3, TRIM58, LINC01139,
OBSCN, RAB3GAP2, PLEKHA6, MIR4427, KCNK1, MAP3K21, CTSE, TARBP1, NIBAN1, LOC440704, ZNF750, CR1L, MTR, CHML, SDHA, CCDC127, UCK2, CEP170, LOC388692, OR2T1, FCGR3A, FH, OR2T33, OR2T12, OR2M2,
OR2M4, OR2M3, OPN3, XPR1, CATSPERE, HOMER2, NTPCR, TMEM63A, HSPA7, FCGR2C, SMYD2, OR2T6, OR2M7, OR14C36, KMO, TBCD, SPATA17, CCDC57, SIPA1L2, NBPF15, SDCCAG8, FCGR3B, OR2T4, ARHGAP27, SPATA32,
MAP3K14-AS1, ADAM22, EIF2D, MAP3K14, FMNL1, KCNK2, FCGR2B, GALNT2, LINC00907, RHOU, ZP4, CENPF, TNR, MIR3123, KCNH1, NLGN4Y, NLGN4Y-AS1, HEXIM1, HEXIM2, LINC02210, LOC644172, ARF2P, C1QL1, USP9Y, RPS7P5,
SWT1, TMSB4Y, SOAT1, NCALD, LYPD8, LOC100130331, OR14I1, PLEKHM1, GREM2, GYG2P1, SLC35F3, HIGD1B, ACBD4, DAP3, LAMB3, SNORA14B, TOMM20, GPR137B, WDR64, PGBD2, GFAP, DNAAF19, GJC1, EFTUD2, MSTO2P,
EGLN1, KIF18B, NMT1, DCAKD, NAF1, ADAM11, CFHR4, LINC01281, QTGAL, USP51, MAGEH1, MIR4536-1, FOXR2, TTTY15, ATP1A4, CD300LG, SOST, DUSP3, CFAP97D1, COL18A1, PPY, MPP2, FAM215A, ZNF672, ZNF692,
TSNAX-DISC1, DISC1, DBF4B, RRAGB, MPP3, DHX8, ETV4, TKTL2, TMA16, MEOX1, TMEM101, NAGS, ALAS2, VCF2, PAGE2, PAGE5, PAGE3, PYY, MIR3124, RALYL, MEIOC, CCDC43, ITGA2B, HDAC5, G6PC3,
LSM12, UBTF
